Organism: Drosophila melanogaster
Source: Alliance of Genome Resources disease annotations
Evidence codes: IEA electronic annotation

Associated genes (1):
- mfr (misfire): implicated via orthology, IEA based on OTOF (Hsa), Otof (Mmu)

Disease: autosomal recessive nonsyndromic deafness 9
An autosomal recessive nonsyndromic deafness that is characterized by prelingual onset with usually severe to profound, stable hearing loss and has material basis in mutation in the OTOF gene on chromosome 2p23.
Identifier: DOID:0110535
Synonyms: AUDITORY NEUROPATHY SPECTRUM DISORDER; autosomal recessive deafness 9; AUTOSOMAL RECESSIVE NONSYNDROMIC HEARING LOSS 9; DFNB9; NEUROSENSORY NONSYNDROMIC RECESSIVE DEAFNESS 9; NRSD9
Parent terms: is a autosomal recessive nonsyndromic deafness; is a Auditory Neuropathy
